Organism: Mus musculus (genes given as human orthologs)
Source: Harmonizome dataset MPO Gene-Phenotype Associations
Set type: phenotype
Association: gene-phenotype associations from phenotyping studies of knockout mice
Measurement: association by various assays depending on phenotype

Genes (478):
AATF ACACA ACVR1 ADAM10 AFDN AIFM1 ALDH1A2 AMOT ANKRD11 APC APH1A APOB ARAP3 ARF4 ARHGAP1 ARHGAP35 ARID1A ARNT ATP2C1 AURKA AURKB AXIN1 B4GALT5 BECN1 BLM
BMP2 BMP5 BMPR1A BPTF BRAF BRCA1 BRCA2 BRD2 C1QBP CASP8 CCNF CDC20 CDC42 CENPA CENPU CERT1 CFL1 CHMP5 CHRD CHRNG CIAPIN1 CITED2 CNBP COL2A1 COMMD1
COPS5 COPS8 COQ7 CRB2 CREBBP CSE1L CSK CSNK2B CTBP2 CTNNB1 CUBN CUL1 CUL3 CUL4B CUL7 CYCS DAB2 DAD1 DAG1 DAP3 DAXX DCLRE1B DDX11 DIAPH3 DICER1
DISP1 DLD DLG1 DNAJB6 DNAJC24 DNM1L DNMT3B DOT1L DPH3 DSP DYRK1A DZIP1 E4F1 ECSIT EFNB2 EGFR EHMT2 ELF5 ELOA ELP1 ENG ENO1 EP300 EPB41L5 EPCAM
ERF ERG ERN1 ESRRB ETS2 ETV2 EXOC4 EXT1 F2 F2R F3 FADD FAM20B FANCL FBXW7 FBXW8 FEN1 FGF3 FGF8 FGFR1 FGFR2 FGG FHOD3 FKTN FLI1
FN1 FOSL1 FOXA2 FOXB1 FOXH1 FRS2 FURIN FXN FZR1 G6PD GAB1 GADD45GIP1 GATA1 GATA4 GATA6 GATAD2A GCM1 GJB2 GJC1 GLI2 GLI3 GLRX3 GPC3 GPX4 GRHL2
GRHL3 GRK2 GTF2I GTF2IRD1 HAND1 HAND2 HDAC8 HELLS HEMK2 HES1 HGF HGS HHAT HIC1 HIF1A HIRA HMGCL HNF1B HNF4A HS3ST1 HS6ST1 HSD17B12 HSD17B7 HSP90B1 HSPD1
HSPG2 HTR2B HTT HUS1 HUWE1 ICMT IGF2R IL11RA IL6ST IPMK ISL1 ITGB1 ITGB8 ITPK1 JAK2 JARID2 KAT14 KAT2A KCNH2 KCNQ1OT1 KDM6A KDM8 KDR KIF11 KIF3A
KIF3B KIF5B KLF2 KRAS KRT8 LAMA1 LAMA5 LATS2 LDB1 LHX1 LIAS LIG1 LIG3 LIMS1 LIN28A LMNB1 LMO2 LMO4 LPAR4 LRP2 LRP6 MAD2L1 MAD2L2 MAP2K1 MAP2K5
MAP3K7 MAPK1 MAPK7 MARK2 MAX MB MCM9 MDM2 MDM4 MECOM MED1 MED24 MED31 MEN1 MESP1 MESP2 MEST MET METAP2 MFN1 MFN2 MGAT1 MLST8 MNT MTCH2
MTERF4 MTHFD1 MTHFD1L MTHFD2 MTOR MYC MYCN MYH9 MYL1 NASP NBN NCOA3 NCOA6 NCOR1 NCSTN NDUFA13 NES NFATC3 NFE2L1 NKX2-5 NODAL NOG NOTCH1 NPM1 NR5A2
NR6A1 NSDHL NUMB NUP50 NUP98 NUSAP1 OPA1 OTX2 OVOL2 P4HA1 PAK2 PAK4 PALB2 PAX6 PAXIP1 PDCD10 PDGFRA PDHA1 PDIA3 PDPK1 PEX2 PHGDH PICALM PIGA PIK3C3
PIK3CA PIK3CB PIKFYVE PINX1 PIP5K1C PISD PITX2 PKD1 PKNOX1 PLAC1 PLAG1 PLK4 PLOD3 PNPLA6 POFUT1 POLG POMT2 POU2F1 PPARG PPP1R8 PPP2CA PPP3R1 PRDM1 PRKAR1A PRMT3
PROCR PSEN1 PTEN PTH1R PTK2 PTPRB PTPRJ PXN QKI RAC1 RAD50 RAD51 RAD51C RAD54L2 RAD9B RAF1 RANGAP1 RAPGEF2 RASA1 RASIP1 RB1 RBBP6 RBL2 RBMS1 RBX1
RDH10 RECK REV3L RHBDF1 RHEB RICTOR RNASEH1 RNASEH2B ROR2 RPL24 RPL38 RPS6KB1 RRN3 RSPO3 RTEL1 RTTN SALL4 SBDS SCN5A SCRIB SEC24B SHH SIRT1 SLC25A19 SLC2A1
SLC31A1 SLC34A2 SLC39A4 SLC40A1 SLC7A7 SLC8A1 SMAD1 SMAD2 SMAD4 SMAD5 SMARCC2 SMG1 SMO SMOC1 SNAI1 SNAP25 SNX13 SOCS3 SOS1 SP1 SP2 SPTAN1 SPTBN1 SRF SSBP3
STAT3 STK11 STXBP3 SULF2 SUPV3L1 SURF1 SUZ12 TACC3 TAL1 TASP1 TBX1 TBXT TCEA1 TCF7L1 TDG TFAP2C TFB1M TFDP1 TGFBR1 TGFBR2 TGS1 THOC1 TIAL1 TJP2 TLE3
TLN1 TMED2 TMOD1 TNNT2 TOP2B TPM1 TPT1 TRA2B TRAF4 TRAIP TRIM33 TRPM7 TSC1 TSC2 TSG101 TTBK2 TTN TXN2 TXNRD1 UBC UBP1 UBR4 UBR5 UGCG USP22
USP7 USP9X VANGL2 VCAM1 VCAN VCL VEZF1 VPS53 WASF2 WASL WNT3 WNT3A WT1 XBP1 XIST XRCC1 XRCC2 YAP1 YBX1 YWHAQ YY1 ZBTB17 ZFP36L1 ZFPM1 ZFR
ZFX ZMIZ1 ZNF274

Gene set: abnormal embryo size
any anomaly in the proportions of embryo compared to littermates (sensu Mus: up to E14, or the completion of organogenesis) (Mammalian Phenotype Ontology, MP_0001697)
Link: http://www.informatics.jax.org/searches/Phat.cgi?id=MP:0001697
